CREB5 (cAMP responsive element binding protein 5)
Homo sapiens, TFLink, small- and large-scale evidence

Targets (12):
- TGFBR3 (transforming growth factor beta receptor 3)
- LY96 (lymphocyte antigen 96)
- RDX (radixin)
- RASGRP3 (RAS guanyl releasing protein 3)
- STAT1 (signal transducer and activator of transcription 1)
- MAPKAPK3 (MAPK activated protein kinase 3)
- MX1 (MX dynamin like GTPase 1)
- DGKG (diacylglycerol kinase gamma)
- TNFRSF11B (TNF receptor superfamily member 11b)
- LGALS3BP (galectin 3 binding protein)
- CFB (complement factor B)
- ATP6V0E1 (ATPase H+ transporting V0 subunit e1)
